Organism: Homo sapiens
Source: miEAA, miRTarBase mature

microRNAs (37):
hsa-miR-548k, hsa-miR-4736, hsa-miR-1268b, hsa-miR-548av-5p, hsa-miR-6836-5p, hsa-miR-7107-5p, hsa-miR-7977, hsa-miR-1972, hsa-miR-1268a, hsa-miR-4466, hsa-miR-150-5p, hsa-miR-5006-5p, hsa-miR-6801-3p, hsa-miR-585-3p, hsa-miR-4769-3p, hsa-miR-3973, hsa-miR-4763-3p, hsa-miR-7150, hsa-miR-1234-3p, hsa-miR-6752-3p, hsa-miR-4722-3p, hsa-miR-6778-3p, hsa-miR-6810-3p, hsa-miR-4755-3p, hsa-miR-16-5p,
hsa-miR-186-3p, hsa-miR-1207-5p, hsa-miR-6727-3p, hsa-miR-8054, hsa-miR-34a-5p, hsa-miR-675-5p, hsa-miR-4727-5p, hsa-miR-6817-5p, hsa-miR-890, hsa-miR-5004-3p, hsa-miR-6747-3p, hsa-miR-6132

microRNA set: TBL3
